Relations of Homo sapiens OR2T1 in curated interaction databases, through Pathway Commons

OR2T1 interacts with ARID3C (BioGRID) [PMID 33961781]; BCAR1 (BioGRID) [PMID 33001583]; NR3C1 (BioGRID) [PMID 31182584]; PPIE (BioGRID) [PMID 27684187].